Organism: Mus musculus
Source: Mouse Genome Informatics, Mammalian Phenotype annotations of single-gene genotypes

Genes whose perturbation gives this phenotype (3):
- Mpg (N-methylpurine-DNA glycosylase): Mpg<tm1Rhe>/Mpg<tm1Rhe> PMID:11463841
- Pdx1 (pancreatic and duodenal homeobox 1): Pdx1<tm1Ted>/Pdx1<+> PMID:12697734
- Spop (speckle-type BTB/POZ protein): Spop<Gt(BGB118)Byg>/Spop<+> PMID:20811152

Further genes annotated to more specific terms (15):
Aldh1b1, Alx3, Bad, Cd38, Clock, Col5a3, Ins2, Kcnh6, Lepr, Mirc13, Sec61a1, Tgfbi, Trib3, Uox, Upk1a

Phenotype: abnormal pancreatic islet cell apoptosis
change in the timing or the number of pancreatic islet cells undergoing programmed cell death
Identifier: MP:0009488
Parent terms: is a abnormal apoptosis; is a abnormal pancreas physiology
Child terms with annotated genes: abnormal pancreatic beta cell apoptosis (11); increased pancreatic islet cell apoptosis (14); decreased pancreatic islet cell apoptosis (1)
